microRNA: mmu-miR-6896-5p
Species: Mus musculus
Database: DIANA-TarBase v9

Targets supported by HITS-CLIP (3):
Otud4 Chac1 Rock1
